Transcription factor: RELA (RELA proto-oncogene, NF-kB subunit)
Organism: Homo sapiens
Source: TFLink, small- and large-scale evidence (part 4 of 5)

Targets, continued:
PDZK1IP1, PDZRN3, PDZRN4, PEA15, PEAK1, PEAK3, PEAR1, PEBP1, PEBP4, PECAM1, PECR, PEDS1, PEDS1-UBE2V1, PEF1, PEG10, PELI1, PELI2, PELI3, PELO, PELP1, PEMT, PENK, PEPD, PER1, PER2,
PER3, PERCC1, PERM1, PERP, PES1, PET100, PET117, PEX1, PEX10, PEX11A, PEX11B, PEX11G, PEX12, PEX13, PEX14, PEX16, PEX19, PEX2, PEX26, PEX3, PEX39, PEX5, PEX5L, PEX6, PEX7,
PFAS, PFDN1, PFDN2, PFDN4, PFDN5, PFDN6, PFKFB1, PFKFB2, PFKFB3, PFKFB4, PFKL, PFKM, PFKP, PFN1, PFN2, PFN3, PFN4, PGA5, PGAM1, PGAM2, PGAM4, PGAM5, PGAP1, PGAP2, PGAP3,
PGAP4, PGAP6, PGBD1, PGBD2, PGBD3, PGBD4, PGBD5, PGBDF, PGC, PGCKA1, PGD, PGF, PGGHG, PGGT1B, PGK1, PGK2, PGLS, PGLYRP2, PGLYRP4, PGM1, PGM2, PGM2L1, PGM3, PGM5, PGP,
PGPEP1, PGPEP1L, PGR, PGRMC1, PGRMC2, PGS1, PHACTR1, PHACTR2, PHACTR3, PHACTR4, PHAF1, PHAX, PHB1, PHB2, PHC1, PHC2, PHC3, PHETA1, PHETA2, PHF1, PHF10, PHF11, PHF12, PHF13, PHF14,
PHF19, PHF2, PHF20, PHF20L1, PHF21A, PHF21B, PHF23, PHF24, PHF3, PHF5A, PHF6, PHF7, PHF8, PHGDH, PHGR1, PHIP, PHKA1, PHKA2, PHKB, PHKG1, PHKG2, PHLDA1, PHLDA2, PHLDA3, PHLDB1,
PHLDB2, PHLDB3, PHLPP1, PHLPP2, PHOSPHO1, PHOSPHO2, PHOX2A, PHOX2B, PHPT1, PHRF1, PHTF1, PHTF2, PHYH, PHYHD1, PHYHIP, PHYHIPL, PHYKPL, PI15, PI16, PI3, PI4K2A, PI4K2B, PI4KA, PI4KB, PIAS1,
PIAS2, PIAS3, PIAS4, PIBF1, PICALM, PICK1, PID1, PIDD1, PIERCE1, PIERCE2, PIEZO1, PIEZO2, PIF1, PIGA, PIGB, PIGBOS1, PIGC, PIGF, PIGG, PIGH, PIGK, PIGL, PIGM, PIGN, PIGO,
PIGP, PIGQ, PIGR, PIGS, PIGT, PIGU, PIGV, PIGW, PIGX, PIGY, PIGZ, PIH1D1, PIH1D2, PIK3AP1, PIK3C2A, PIK3C2B, PIK3C2G, PIK3C3, PIK3CA, PIK3CB, PIK3CD, PIK3CG, PIK3IP1, PIK3R1, PIK3R2,
PIK3R3, PIK3R4, PIK3R5, PIK3R6, PIKFYVE, PILRA, PILRB, PIM1, PIM2, PIM3, PIMREG, PIN1, PIN4, PINK1, PINLYP, PINX1, PIP4K2A, PIP4K2B, PIP4K2C, PIP4P1, PIP4P2, PIP5K1A, PIP5K1B, PIP5K1C, PIP5KL1,
PIPOX, PIR, PISD, PITHD1, PITPNA, PITPNB, PITPNC1, PITPNM1, PITPNM2, PITPNM3, PITRM1, PITX1, PITX2, PITX3, PIWIL1, PIWIL2, PIWIL4, PJA1, PJA2, PJVK, PKD1, PKD1L1, PKD1L2, PKD2, PKD2L2,
PKDCC, PKHD1, PKHD1L1, PKIA, PKIB, PKIG, PKLR, PKM, PKMYT1, PKN1, PKN2, PKN3, PKNOX1, PKNOX2, PKP1, PKP2, PKP3, PKP4, PLA1A, PLA2G12A, PLA2G15, PLA2G1B, PLA2G2A, PLA2G2C, PLA2G2F,
PLA2G3, PLA2G4A, PLA2G4B, PLA2G4C, PLA2G4D, PLA2G4E, PLA2G6, PLA2G7, PLA2R1, PLAA, PLAAT1, PLAAT2, PLAAT3, PLAAT4, PLAAT5, PLAC1, PLAC8, PLAC9, PLAG1, PLAGL1, PLAGL2, PLAT, PLAU, PLAUR, PLB1,
PLBD1, PLBD2, PLCB1, PLCB2, PLCB3, PLCB4, PLCD1, PLCD3, PLCD4, PLCE1, PLCG1, PLCG2, PLCH1, PLCH2, PLCL1, PLCL2, PLCXD1, PLCXD2, PLCXD3, PLCZ1, PLD1, PLD2, PLD3, PLD4, PLD5,
PLD6, PLEC, PLEK, PLEK2, PLEKHA1, PLEKHA2, PLEKHA3, PLEKHA4, PLEKHA5, PLEKHA6, PLEKHA7, PLEKHA8, PLEKHB1, PLEKHB2, PLEKHD1, PLEKHF1, PLEKHF2, PLEKHG1, PLEKHG2, PLEKHG3, PLEKHG4, PLEKHG4B, PLEKHG5, PLEKHG6, PLEKHG7,
PLEKHH1, PLEKHH2, PLEKHH3, PLEKHJ1, PLEKHM1, PLEKHM2, PLEKHM3, PLEKHN1, PLEKHO1, PLEKHO2, PLEKHS1, PLET1, PLG, PLGLB1, PLGRKT, PLIN1, PLIN2, PLIN3, PLIN4, PLIN5, PLK1, PLK2, PLK3, PLK4, PLK5,
PLLP, PLOD1, PLOD2, PLOD3, PLP2, PLPBP, PLPP1, PLPP2, PLPP3, PLPP4, PLPP5, PLPP6, PLPP7, PLPPR1, PLPPR2, PLPPR3, PLPPR4, PLPPR5, PLRG1, PLS1, PLS3, PLSCR1, PLSCR2, PLSCR3, PLSCR4,
PLTP, PLVAP, PLXDC1, PLXNA1, PLXNA2, PLXNA3, PLXNA4, PLXNB1, PLXNB2, PLXNB3, PLXNC1, PLXND1, PM20D1, PM20D2, PMAIP1, PMCH, PMEL, PMEPA1, PMF1, PMFBP1, PML, PMM1, PMM2, PMP22, PMPCA,
PMPCB, PMS1, PMS2, PMVK, PNCK, PNISR, PNKD, PNKP, PNLDC1, PNLIPRP1, PNLIPRP2, PNLIPRP3, PNMA1, PNMA2, PNMA5, PNMA8A, PNMA8C, PNMT, PNN, PNO1, PNOC, PNP, PNPLA1, PNPLA2, PNPLA3,
PNPLA4, PNPLA6, PNPLA7, PNPLA8, PNPO, PNPT1, PNRC1, PNRC2, POC1A, POC1B, POC1B-GALNT4, POC5, PODN, PODNL1, PODXL, PODXL2, POF1B, POFUT1, POFUT2, POFUT3, POFUT4, POGK, POGLUT1, POGLUT2, POGLUT3,
POGZ, POLA1, POLA2, POLB, POLD1, POLD2, POLD3, POLD4, POLDIP2, POLDIP3, POLE, POLE2, POLE3, POLE4, POLG, POLG2, POLH, POLI, POLK, POLL, POLM, POLN, POLQ, POLR1A, POLR1B,
POLR1C, POLR1D, POLR1E, POLR1F, POLR1G, POLR1H, POLR2A, POLR2B, POLR2C, POLR2D, POLR2E, POLR2F, POLR2G, POLR2H, POLR2I, POLR2J, POLR2J2, POLR2J3, POLR2K, POLR2L, POLR2M, POLR3A, POLR3B, POLR3C, POLR3D,
POLR3E, POLR3F, POLR3G, POLR3GL, POLR3H, POLR3K, POLRMT, POM121, POM121C, POM121L12, POM121L2, POMGNT1, POMGNT2, POMK, POMP, POMT1, POMT2, POMZP3, PON1, PON2, PON3, POP1, POP4, POP5, POP7,
POPDC1, POPDC2, POPDC3, POR, PORCN, POT1, POTEH, POU2AF1, POU2AF3, POU2F1, POU2F2, POU2F3, POU3F1, POU3F2, POU4F1, POU4F3, POU5F1, POU5F1B, POU5F2, POU6F1, POU6F2, PP2D1, PPA1, PPA2, PPAN,
PPARA, PPARD, PPARG, PPARGC1A, PPARGC1B, PPAT, PPBP, PPCDC, PPCS, PPDPF, PPDPFL, PPEF1, PPEF2, PPFIA1, PPFIA2, PPFIA3, PPFIA4, PPFIBP1, PPFIBP2, PPHLN1, PPIA, PPIB, PPIC, PPID, PPIE,
PPIF, PPIG, PPIH, PPIL1, PPIL2, PPIL3, PPIL4, PPIL6, PPIP5K2, PPL, PPM1A, PPM1B, PPM1D, PPM1E, PPM1F, PPM1G, PPM1H, PPM1J, PPM1K, PPM1L, PPM1M, PPM1N, PPME1, PPOX, PPP1CA,
PPP1CB, PPP1CC, PPP1R10, PPP1R11, PPP1R12A, PPP1R12B, PPP1R12C, PPP1R13B, PPP1R13L, PPP1R14A, PPP1R14B, PPP1R14C, PPP1R14D, PPP1R15A, PPP1R15B, PPP1R16A, PPP1R16B, PPP1R17, PPP1R18, PPP1R1A, PPP1R1B, PPP1R1C, PPP1R2, PPP1R21, PPP1R26,
PPP1R27, PPP1R2B, PPP1R2C, PPP1R35, PPP1R36, PPP1R37, PPP1R3A, PPP1R3B, PPP1R3C, PPP1R3D, PPP1R3E, PPP1R3F, PPP1R42, PPP1R7, PPP1R8, PPP1R9A, PPP1R9B, PPP2CA, PPP2CB, PPP2R1A, PPP2R1B, PPP2R2A, PPP2R2B, PPP2R2C, PPP2R2D,
PPP2R3A, PPP2R3B, PPP2R3C, PPP2R5A, PPP2R5B, PPP2R5C, PPP2R5D, PPP2R5E, PPP3CA, PPP3CB, PPP3CC, PPP3R1, PPP4C, PPP4R1, PPP4R2, PPP4R3A, PPP4R3B, PPP4R3C, PPP4R4, PPP5C, PPP5D1P, PPP6C, PPP6R1, PPP6R2, PPP6R3,
PPRC1, PPT1, PPT2, PPTC7, PPWD1, PQBP1, PRAC1, PRAC2, PRADC1, PRAF2, PRAG1, PRAM1, PRAME, PRAMEF20, PRAP1, PRB2, PRB3, PRC1, PRCC, PRCD, PRCP, PRDM1, PRDM10, PRDM11, PRDM12,
PRDM15, PRDM16, PRDM2, PRDM4, PRDM5, PRDM6, PRDM7, PRDM8, PRDM9, PRDX1, PRDX2, PRDX3, PRDX4, PRDX5, PRDX6, PREB, PRELID1, PRELID2, PRELID3A, PRELID3B, PRELP, PREP, PREPL, PREX1, PREX2,
PRF1, PRG4, PRH1, PRICKLE1, PRICKLE2, PRICKLE3, PRICKLE4, PRIM1, PRIM2, PRIMA1, PRIMPOL, PRKAA1, PRKAA2, PRKAB1, PRKAB2, PRKACA, PRKACB, PRKAG1, PRKAG2, PRKAG3, PRKAR1A, PRKAR1B, PRKAR2A, PRKAR2B, PRKCA,
PRKCB, PRKCD, PRKCE, PRKCG, PRKCH, PRKCI, PRKCQ, PRKCSH, PRKCZ, PRKD1, PRKD2, PRKD3, PRKDC, PRKG1, PRKG2, PRKN, PRKRA, PRKRIP1, PRKX, PRLH, PRLHR, PRLR, PRM1, PRM2, PRM3,
PRMT1, PRMT2, PRMT2IP, PRMT3, PRMT5, PRMT6, PRMT7, PRMT8, PRMT9, PRND, PRNP, PRNT, PROB1, PROC, PROCA1, PROCR, PRODH2, PROK1, PROK2, PROKR1, PROKR2, PROM1, PROM2, PROP1, PRORP,
PROS1, PROSER1, PROSER2, PROSER3, PROX1, PROZ, PRP4K, PRPF18, PRPF19, PRPF3, PRPF31, PRPF38A, PRPF38B, PRPF39, PRPF4, PRPF40A, PRPF40B, PRPF6, PRPF8, PRPH, PRPH2, PRPS1, PRPS1L1, PRPS2, PRPSAP1,
PRPSAP2, PRR11, PRR12, PRR13, PRR14, PRR14L, PRR15, PRR15L, PRR16, PRR18, PRR19, PRR22, PRR23A, PRR23B, PRR25, PRR27, PRR29, PRR3, PRR30, PRR34, PRR35, PRR4, PRR5, PRR5-ARHGAP8, PRR5L,
PRR7, PRR9, PRRC1, PRRC2A, PRRC2B, PRRC2C, PRRG1, PRRG2, PRRG4, PRRT1, PRRT1B, PRRT2, PRRT3, PRRT4, PRRX1, PRRX2, PRSS12, PRSS16, PRSS2, PRSS21, PRSS22, PRSS23, PRSS27, PRSS3, PRSS35,
PRSS36, PRSS38, PRSS42P, PRSS45P, PRSS46P, PRSS48, PRSS50, PRSS51, PRSS53, PRSS55, PRSS56, PRSS8, PRTFDC1, PRTG, PRTN3, PRUNE1, PRUNE2, PRX, PRXL2A, PRXL2B, PRXL2C, PSAP, PSAPL1, PSAT1, PSCA,
PSD, PSD3, PSD4, PSEN1, PSEN2, PSENEN, PSG1, PSG11, PSG2, PSG3, PSG4, PSG5, PSG6, PSG7, PSG8, PSG9, PSIP1, PSKH1, PSKH2, PSMA1, PSMA2, PSMA3, PSMA4, PSMA5, PSMA6,
PSMA7, PSMA8, PSMB1, PSMB10, PSMB2, PSMB3, PSMB4, PSMB5, PSMB6, PSMB7, PSMB8, PSMB9, PSMC1, PSMC2, PSMC3, PSMC3IP, PSMC4, PSMC5, PSMC6, PSMD1, PSMD10, PSMD11, PSMD12, PSMD13, PSMD14,
PSMD2, PSMD3, PSMD4, PSMD5, PSMD6, PSMD7, PSMD8, PSMD9, PSME1, PSME2, PSME3, PSME3IP1, PSME4, PSMF1, PSMG1, PSMG2, PSMG3, PSMG4, PSORS1C1, PSORS1C2, PSPC1, PSPH, PSPN, PSRC1, PSTK,
PSTPIP1, PSTPIP2, PTAFR, PTAR1, PTBP1, PTBP2, PTBP3, PTCD1, PTCD2, PTCD3, PTCH1, PTCH2, PTCHD1, PTCHD3, PTCHD4, PTCRA, PTDSS1, PTDSS2, PTEN, PTER, PTF1A, PTGDR, PTGDS, PTGER1, PTGER2,
PTGER3, PTGER4, PTGES, PTGES2, PTGES3, PTGES3L, PTGFR, PTGFRN, PTGIR, PTGIS, PTGR1, PTGR2, PTGR3, PTGS1, PTGS2, PTH1R, PTH2, PTH2R, PTHLH, PTK2, PTK2B, PTK6, PTK7, PTMA, PTMS,
PTOV1, PTP4A1, PTP4A2, PTP4A3, PTPA, PTPDC1, PTPMT1, PTPN1, PTPN11, PTPN12, PTPN13, PTPN14, PTPN18, PTPN2, PTPN20, PTPN21, PTPN22, PTPN23, PTPN3, PTPN4, PTPN5, PTPN6, PTPN7, PTPN9, PTPRA,
PTPRB, PTPRC, PTPRCAP, PTPRD, PTPRE, PTPRF, PTPRG, PTPRH, PTPRJ, PTPRK, PTPRM, PTPRN, PTPRN2, PTPRO, PTPRQ, PTPRR, PTPRS, PTPRT, PTPRU, PTPRZ1, PTRH1, PTRH2, PTRHD1, PTS, PTTG1,
PTTG1IP, PTX3, PUDP, PUF60, PUM1, PUM2, PUM3, PURA, PURB, PURG, PUS1, PUS10, PUS3, PUS7, PUS7L, PUSL1, PVALB, PVALEF, PVR, PVRIG, PWP1, PWWP2A, PWWP2B, PWWP3A, PWWP3B,
PXDC1, PXDN, PXDNL, PXK, PXMP2, PXMP4, PXN, PXT1, PXYLP1, PYCARD, PYCR1, PYCR2, PYCR3, PYDC1, PYGB, PYGL, PYGM, PYGO1, PYGO2, PYHIN1, PYM1, PYROXD1, PYROXD2, PYURF, PYY,
PZP, QARS1, QDPR, QKI, QNG1, QPCT, QPCTL, QPRT, QRFP, QRICH1, QRICH2, QRSL1, QSER1, QSOX1, QSOX2, QTGAL, QTMAN, QTRT1, QTRT2, R3HCC1, R3HCC1L, R3HDM1, R3HDM2, R3HDM4, RAB10,
RAB11A, RAB11B, RAB11FIP1, RAB11FIP2, RAB11FIP3, RAB11FIP4, RAB11FIP5, RAB12, RAB13, RAB14, RAB15, RAB17, RAB18, RAB19, RAB1A, RAB1B, RAB20, RAB21, RAB22A, RAB23, RAB24, RAB25, RAB26, RAB27A, RAB27B,
RAB28, RAB29, RAB2A, RAB2B, RAB30, RAB31, RAB32, RAB33A, RAB33B, RAB34, RAB35, RAB36, RAB37, RAB38, RAB39A, RAB39B, RAB3A, RAB3B, RAB3C, RAB3D, RAB3GAP1, RAB3GAP2, RAB3IL1, RAB3IP, RAB40A,
RAB40AL, RAB40B, RAB40C, RAB41, RAB42, RAB43, RAB4A, RAB4B, RAB5A, RAB5B, RAB5C, RAB5IF, RAB6A, RAB6B, RAB6C, RAB7A, RAB7B, RAB8A, RAB8B, RAB9A, RAB9B, RABAC1, RABEP1, RABEP2, RABEPK,
RABGAP1, RABGAP1L, RABGEF1, RABGGTA, RABGGTB, RABIF, RABL2A, RABL2B, RABL3, RABL6, RAC1, RAC2, RAC3, RACGAP1, RACK1, RAD1, RAD17, RAD18, RAD21, RAD21L1, RAD23A, RAD23B, RAD50, RAD51, RAD51AP1,
RAD51AP2, RAD51B, RAD51C, RAD51D, RAD52, RAD54B, RAD54L, RAD54L2, RAD9A, RAD9B, RADIL, RADX, RAE1, RAET1E, RAET1G, RAET1L, RAF1, RAG1, RAG2, RAI1, RAI14, RAI2, RALA, RALB, RALBP1,
RALGAPA1, RALGAPA2, RALGAPB, RALGDS, RALGPS1, RALGPS2, RALY, RALYL, RAMAC, RAMP1, RAMP2, RAMP3, RAN, RANBP1, RANBP10, RANBP17, RANBP2, RANBP3, RANBP3L, RANBP6, RANBP9, RANGAP1, RANGRF, RAP1A, RAP1B,
RAP1GAP, RAP1GAP2, RAP1GDS1, RAP2A, RAP2B, RAP2C, RAPGEF1, RAPGEF2, RAPGEF3, RAPGEF4, RAPGEF5, RAPGEF6, RAPGEFL1, RAPH1, RAPSN, RARA, RARB, RARG, RARRES1, RARRES2, RARS1, RARS2, RASA1, RASA2, RASA3,
RASA4, RASAL1, RASAL2, RASAL3, RASD1, RASD2, RASEF, RASGEF1A, RASGEF1B, RASGEF1C, RASGRF1, RASGRF2, RASGRP1, RASGRP2, RASGRP3, RASGRP4, RASIP1, RASL10A, RASL10B, RASL11A, RASL11B, RASL12, RASSF1, RASSF10, RASSF2,
RASSF3, RASSF4, RASSF5, RASSF6, RASSF7, RASSF8, RASSF9, RAVER1, RAVER2, RAX, RB1, RB1CC1, RBAK, RBAK-RBAKDN, RBBP4, RBBP5, RBBP6, RBBP7, RBBP8, RBBP8NL, RBBP9, RBCK1, RBFA, RBFOX1, RBFOX2,
RBFOX3, RBIS, RBKS, RBL1, RBL2, RBM10, RBM11, RBM12, RBM12B, RBM14, RBM15, RBM15B, RBM17, RBM18, RBM19, RBM20, RBM22, RBM23, RBM24, RBM25, RBM26, RBM27, RBM28, RBM3, RBM33,
RBM34, RBM38, RBM39, RBM4, RBM41, RBM42, RBM43, RBM44, RBM45, RBM47, RBM48, RBM4B, RBM5, RBM6, RBM7, RBM8A, RBMS1, RBMS2, RBMS3, RBMX, RBMX2, RBMXL1, RBMXL2, RBP1, RBP2,
RBP4, RBP5, RBP7, RBPJ, RBPJL, RBPMS, RBPMS2, RBSN, RBX1, RC3H1, RC3H2, RCAN1, RCAN2, RCAN3, RCBTB1, RCBTB2, RCC1, RCC1L, RCC2, RCCD1, RCE1, RCHY1, RCL1, RCN1, RCN2,
RCN3, RCOR1, RCOR2, RCOR3, RCSD1, RCVRN, RD3, RD3L, RDH10, RDH11, RDH12, RDH13, RDH14, RDH16, RDH5, RDH8, RDM1, RDX, REC114, REC8, RECK, RECQL, RECQL4, RECQL5, REDIC1,
REELD1, REEP1, REEP2, REEP3, REEP4, REEP5, REEP6, REG1A, REG1B, REG4, REL, RELA, RELB, RELCH, RELL1, RELL2, RELN, RELT, REM1, REM2, REN, RENBP, REPIN1, REPS1, REPS2,
RER1, RERE, RERG, RERGL, RESF1, RESP18, REST, RET, RETREG1, RETREG2, RETREG3, RETSAT, REV1, REV3L, REX1BD, REXO1, REXO2, REXO4, REXO5, RFC1, RFC2, RFC3, RFC4, RFC5, RFESD,
RFFL, RFK, RFLNA, RFLNB, RFNG, RFPL2, RFPL3, RFPL3S, RFT1, RFTN1, RFWD3, RFX1, RFX2, RFX3, RFX4, RFX5, RFX7, RFX8, RFXANK, RFXAP, RGCC, RGL1, RGL2, RGL3, RGL4,
RGMA, RGMB, RGP1, RGPD3, RGPD8, RGR, RGS1, RGS10, RGS11, RGS12, RGS13, RGS14, RGS16, RGS17, RGS18, RGS19, RGS2, RGS20, RGS21, RGS22, RGS3, RGS4, RGS5, RGS6, RGS7,
RGS8, RGS9, RGS9BP, RGSL1, RHAG, RHBDD1, RHBDD2, RHBDD3, RHBDF1, RHBDF2, RHBDL1, RHBDL2, RHBDL3, RHBG, RHCE, RHCG, RHEB, RHEBL1, RHEX, RHNO1, RHO, RHOA, RHOB, RHOBTB1, RHOBTB2,
RHOBTB3, RHOC, RHOD, RHOF, RHOG, RHOH, RHOJ, RHOQ, RHOT1, RHOT2, RHOU, RHOV, RHOXF1, RHPN1, RHPN2, RIBC1, RIBC2, RIC1, RIC3, RIC8A, RIC8B, RICTOR, RIDA, RIF1, RIGI,
RIIAD1, RILP, RILPL1, RILPL2, RIMBP2, RIMKLA, RIMKLB, RIMOC1, RIMS1, RIMS2, RIMS3, RIMS4, RIN1, RIN2, RIN3, RING1, RINL, RINT1, RIOK1, RIOK2, RIOK3, RIOX1, RIOX2, RIPK1, RIPK2,
RIPK3, RIPK4, RIPOR1, RIPOR2, RIPOR3, RIPPLY1, RIPPLY2, RIPPLY3, RIT1, RITA1, RLBP1, RLF, RLIG1, RLIM, RLN2, RLN3, RMC1, RMDN1, RMDN2, RMDN3, RMI1, RMI2, RMND1, RMND5A, RMND5B,
RMP64, RNASE1, RNASE10, RNASE11, RNASE12, RNASE2, RNASE4, RNASE6, RNASE7, RNASEH1, RNASEH2A, RNASEH2B, RNASEH2C, RNASEK, RNASEK-C17orf49, RNASEL, RNASET2, RND1, RND2, RND3, RNF10, RNF103, RNF11, RNF111, RNF113A,
RNF113B, RNF114, RNF115, RNF121, RNF122, RNF123, RNF125, RNF126, RNF128, RNF13, RNF130, RNF135, RNF138, RNF139, RNF14, RNF141, RNF144A, RNF144B, RNF145, RNF146, RNF149, RNF150, RNF151, RNF152, RNF157,
RNF166, RNF167, RNF168, RNF169, RNF170, RNF175, RNF181, RNF182, RNF183, RNF185, RNF187, RNF19A, RNF19B, RNF2, RNF20, RNF207, RNF208, RNF212, RNF212B, RNF213, RNF214, RNF215, RNF216, RNF217, RNF220,
RNF222, RNF223, RNF224, RNF225, RNF227, RNF24, RNF25, RNF26, RNF31, RNF32, RNF34, RNF38, RNF39, RNF4, RNF40, RNF41, RNF43, RNF44, RNF5, RNF6, RNF7, RNF8, RNFT1, RNFT2, RNGTT,
RNH1, RNLS, RNMT, RNPC3, RNPEP, RNPEPL1, RNPS1, RO60, ROBO1, ROBO2, ROBO3, ROBO4, ROCK1, ROCK2, ROGDI, ROM1, ROMO1, ROPN1L, ROR1, ROR2, RORA, RORB, RORC, ROS1, RP1,
RP1L1, RP2, RP9, RPA1, RPA2, RPA3, RPAIN, RPAP1, RPAP2, RPAP3, RPE, RPE65, RPEL1, RPF1, RPF2, RPGR, RPGRIP1, RPGRIP1L, RPH3A, RPH3AL, RPIA, RPL10, RPL10A, RPL10L, RPL11,
RPL12, RPL13, RPL13A, RPL14, RPL15, RPL17, RPL17-C18orf32, RPL18, RPL18A, RPL19, RPL21, RPL22, RPL22L1, RPL23, RPL23A, RPL24, RPL26, RPL26L1, RPL27, RPL27A, RPL28, RPL29, RPL3, RPL30, RPL31,
RPL32, RPL34, RPL35, RPL35A, RPL36, RPL36A, RPL36A-HNRNPH2, RPL36AL, RPL37, RPL37A, RPL38, RPL39, RPL39L, RPL3L, RPL4, RPL41, RPL5, RPL6, RPL7, RPL7A, RPL7L1, RPL8, RPL9, RPLP0, RPLP1,
RPLP2, RPN1, RPN2, RPP14, RPP21, RPP25, RPP25L, RPP30, RPP38, RPP40, RPRD1A, RPRD1B, RPRD2, RPRM, RPS10, RPS10-NUDT3, RPS11, RPS12, RPS13, RPS14, RPS15, RPS15A, RPS16, RPS17, RPS18,
RPS19, RPS19BP1, RPS2, RPS20, RPS21, RPS23, RPS24, RPS25, RPS26, RPS27, RPS27A, RPS27AP5, RPS27L, RPS28, RPS29, RPS3, RPS3A, RPS4X, RPS4Y1, RPS5, RPS6, RPS6KA1, RPS6KA2, RPS6KA3, RPS6KA4,
RPS6KA5, RPS6KA6, RPS6KB1, RPS6KB2, RPS6KC1, RPS6KL1, RPS7, RPS8, RPS9, RPSA, RPTN, RPTOR, RPUSD1, RPUSD2, RPUSD3, RPUSD4, RRAD, RRAGA, RRAGB, RRAGC, RRAGD, RRAS, RRAS2, RRBP1, RREB1,
RRM1, RRM2, RRM2B, RRN3, RRP1, RRP12, RRP15, RRP1B, RRP36, RRP7A, RRP8, RRP9, RRS1, RS1, RSAD1, RSAD2, RSBN1, RSBN1L, RSF1, RSKR, RSL1D1, RSL24D1, RSPH1, RSPH14, RSPH3,
RSPH4A, RSPH6A, RSPH9, RSPO1, RSPO2, RSPO3, RSPO4, RSPRY1, RSRC1, RSRC2, RSRP1, RSU1, RTBDN, RTCA, RTCB, RTEL1, RTEL1-TNFRSF6B, RTF1, RTF2, RTKN, RTKN2, RTL10, RTL3, RTL5, RTL6,
RTL8A, RTL8B, RTL8C, RTL9, RTN1, RTN2, RTN3, RTN4, RTN4IP1, RTN4R, RTN4RL1, RTN4RL2, RTP1, RTP2, RTP3, RTP4, RTRAF, RTTN, RUBCN, RUBCNL, RUFY1, RUFY2, RUFY3, RUFY4, RUMY1,
RUMY2, RUNDC1, RUNDC3A, RUNDC3B, RUNX1, RUNX1T1, RUNX2, RUNX3, RUSC1, RUSC2, RUSF1, RUVBL1, RUVBL2, RWDD1, RWDD2A, RWDD2B, RWDD3, RWDD4, RXFP1, RXFP3, RXFP4, RXRA, RXRB, RXYLT1, RYBP,
RYK, RYR1, RYR2, RYR3, S100A1, S100A10, S100A11, S100A12, S100A13, S100A14, S100A16, S100A2, S100A3, S100A4, S100A5, S100A6, S100A7, S100A7A, S100A7P3, S100A8, S100A9, S100B, S100P, S100PBP, S100Z,
S1PR1, S1PR2, S1PR3, S1PR4, S1PR5, SAA1, SAA2, SAA2-SAA4, SAAL1, SAC3D1, SACK1A, SACK1B, SACK1D, SACK1E, SACK1F, SACK1G, SACK1H, SACM1L, SACS, SAE1, SAFB, SAFB2, SAG, SAGE1, SALL1,
SALL2, SALL3, SALL4, SAMD10, SAMD11, SAMD12, SAMD13, SAMD14, SAMD15, SAMD3, SAMD4A, SAMD4B, SAMD5, SAMD7, SAMD8, SAMD9, SAMHD1, SAMM50, SAMSN1, SAMTOR, SANBR, SAP130, SAP18, SAP25, SAP30,
SAP30BP, SAP30L, SAPCD1, SAPCD2, SAR1A, SAR1B, SARAF, SARDH, SARM1, SARNP, SARS1, SARS2, SART1, SART3, SASH1, SASH3, SASS6, SAT1, SAT2, SATB1, SATB2, SAV1, SAXO1, SAXO2, SAXO4,
SAXO5, SAXO6, SAYSD1, SBDS, SBF1, SBF2, SBK1, SBK2, SBK3, SBNO1, SBNO2, SBSN, SBSPON, SC5D, SCAF1, SCAF11, SCAF4, SCAF8, SCAI, SCAMP1, SCAMP2, SCAMP3, SCAMP4, SCAMP5, SCAND1,
SCAND3, SCAP, SCAPER, SCARA3, SCARA5, SCARB1, SCARB2, SCARF1, SCARF2, SCCPDH, SCD, SCD5, SCEL, SCFD1, SCFD2, SCG2, SCG3, SCG5, SCGB1A1, SCGB1C2, SCGB1D2, SCGB2B2, SCGB3A1, SCGN, SCHIP1,
SCIMP, SCIN, SCLT1, SCLY, SCMH1, SCML1, SCML2, SCML4, SCN11A, SCN1A, SCN1B, SCN2A, SCN3A, SCN3B, SCN4A, SCN4B, SCN5A, SCN7A, SCN8A, SCN9A, SCNM1, SCNN1A, SCNN1B, SCNN1D, SCNN1G,
SCO1, SCO2, SCOC, SCP2, SCP2D1, SCPEP1, SCRIB, SCRN1, SCRN2, SCRN3, SCRT1, SCRT2, SCT, SCTR, SCUBE1, SCUBE2, SCUBE3, SCX, SCYGR1, SCYGR3, SCYGR4, SCYL1, SCYL2, SCYL3, SDAD1,
SDC1, SDC2, SDC3, SDC4, SDCBP, SDCBP2, SDCCAG8, SDE2, SDF2, SDF2L1, SDF4, SDHA, SDHAF1, SDHAF2, SDHAF3, SDHAF4, SDHB, SDHC, SDHD, SDK1, SDK2, SDR16C5, SDR39U1, SDR42E1, SDR42E2,
SDR9C7, SDS, SDSL, SEC11A, SEC11C, SEC13, SEC14L1, SEC14L2, SEC14L3, SEC14L4, SEC14L5, SEC14L6, SEC16A, SEC16B, SEC22A, SEC22B, SEC22C, SEC23A, SEC23B, SEC23IP, SEC24A, SEC24B, SEC24C, SEC24D, SEC31A,
SEC31B, SEC61A1, SEC61A2, SEC61B, SEC61G, SEC62, SEC63, SECISBP2, SECISBP2L, SECTM1, SEH1L, SEL1L, SEL1L2, SEL1L3, SELE, SELENBP1, SELENOF, SELENOH, SELENOI, SELENOK, SELENOM, SELENON, SELENOO, SELENOP, SELENOS,
SELENOT, SELENOV, SELENOW, SELL, SELP, SELPLG, SEM1, SEMA3A, SEMA3B, SEMA3C, SEMA3D, SEMA3E, SEMA3F, SEMA3G, SEMA4A, SEMA4B, SEMA4C, SEMA4D, SEMA4F, SEMA4G, SEMA5A, SEMA5B, SEMA6A, SEMA6B, SEMA6C,
SEMA6D, SEMA7A, SEMG1, SEMG2, SENP1, SENP2, SENP3, SENP3-EIF4A1, SENP5, SENP6, SENP7, SENP8, SEPHS1, SEPSECS, SEPTIN1, SEPTIN10, SEPTIN11, SEPTIN12, SEPTIN2, SEPTIN3, SEPTIN4, SEPTIN5, SEPTIN6, SEPTIN7, SEPTIN8,
SEPTIN9, SERAC1, SERBP1, SERF2, SERGEF, SERHL2, SERINC1, SERINC2, SERINC3, SERINC4, SERINC5, SERP1, SERPINA1, SERPINA10, SERPINA11, SERPINA12, SERPINA3, SERPINA4, SERPINA5, SERPINA6, SERPINA9, SERPINB1, SERPINB10, SERPINB11, SERPINB13,
SERPINB2, SERPINB5, SERPINB6, SERPINB7, SERPINB8, SERPINB9, SERPIND1, SERPINE1, SERPINE2, SERPINE3, SERPINF1, SERPING1, SERPINH1, SERPINI1, SERPINI2, SERTAD1, SERTAD2, SERTAD3, SERTAD4, SERTM1, SESN1, SESN2, SESN3, SESTD1, SET,
SETBP1, SETD1A, SETD1B, SETD2, SETD3, SETD4, SETD5, SETD6, SETD7, SETD9, SETDB1, SETDB2, SETMAR, SETSIP, SETX, SEZ6, SEZ6L, SEZ6L2, SF1, SF3A1, SF3A2, SF3A3, SF3B1, SF3B2, SF3B3,
SF3B4, SF3B5, SF3B6, SFI1, SFMBT1, SFMBT2, SFN, SFPQ, SFR1, SFRP1, SFRP2, SFRP4, SFSWAP, SFT2D1, SFT2D2, SFT2D3, SFTA2, SFTPA1, SFTPA2, SFTPB, SFTPC, SFTPD, SFXN1, SFXN2, SFXN3,
SFXN4, SFXN5, SGCA, SGCB, SGCD, SGCE, SGCG, SGCZ, SGF29, SGIP1, SGK1, SGK2, SGK3, SGMS1, SGMS2, SGO1, SGO2, SGPL1, SGPP1, SGPP2, SGSH, SGSM1, SGSM2, SGSM3, SGTA,
SGTB, SH2B1, SH2B2, SH2B3, SH2D1A, SH2D1B, SH2D2A, SH2D3A, SH2D3C, SH2D4A, SH2D4B, SH2D5, SH2D6, SH2D7, SH3BGR, SH3BGRL, SH3BGRL2, SH3BGRL3, SH3BP1, SH3BP2, SH3BP4, SH3BP5, SH3BP5L, SH3D19, SH3GL1,
SH3GL2, SH3GL3, SH3GLB1, SH3GLB2, SH3KBP1, SH3PXD2A, SH3PXD2B, SH3RF1, SH3RF2, SH3RF3, SH3TC1, SH3TC2, SH3YL1, SHANK1, SHANK2, SHANK3, SHARPIN, SHB, SHBG, SHC1, SHC2, SHC3, SHC4, SHCBP1, SHCBP1L,
SHD, SHE, SHF, SHFL, SHH, SHISA2, SHISA3, SHISA4, SHISA5, SHISA6, SHISA7, SHISA8, SHISA9, SHISAL1, SHISAL2A, SHISAL2B, SHKBP1, SHLD1, SHLD2, SHLD3, SHMT1, SHMT2, SHOC1, SHOC2, SHOX,
SHOX2, SHPK, SHPRH, SHQ1, SHROOM1, SHROOM2, SHROOM3, SHROOM4, SHTN1, SI, SIAE, SIAH1, SIAH2, SIAH3, SIDT1, SIDT2, SIGIRR, SIGLEC1, SIGLEC10, SIGLEC11, SIGLEC12, SIGLEC14, SIGLEC15, SIGLEC5, SIGLEC6,
SIGLEC7, SIGLEC8, SIGLEC9, SIGLECL1, SIGMAR1, SIK2, SIK3, SIKE1, SIL1, SIM1, SIM2, SIMC1, SIN3A, SIN3B, SINHCAF, SIPA1, SIPA1L1, SIPA1L2, SIPA1L3, SIRAL1, SIRAL2, SIRPA, SIRPB1, SIRPB2, SIRPG,
SIRT1, SIRT2, SIRT3, SIRT4, SIRT5, SIRT6, SIRT7, SIT1, SIVA1, SIX1, SIX2, SIX3, SIX4, SIX5, SKA1, SKA2, SKA3, SKAP1, SKAP2, SKI, SKIC2, SKIC3, SKIC8, SKIDA1, SKIL,
SKOR1, SKOR2, SKP1, SKP2, SLA, SLA2, SLAIN1, SLAIN2, SLAMF1, SLAMF6, SLAMF7, SLAMF8, SLAMF9, SLBP, SLC10A2, SLC10A3, SLC10A6, SLC10A7, SLC11A1, SLC11A2, SLC12A1, SLC12A2, SLC12A3, SLC12A4, SLC12A5,
SLC12A6, SLC12A7, SLC12A8, SLC12A9, SLC13A3, SLC13A4, SLC13A5, SLC14A1, SLC14A2, SLC15A1, SLC15A2, SLC15A3, SLC15A4, SLC16A1, SLC16A10, SLC16A11, SLC16A12, SLC16A13, SLC16A14, SLC16A2, SLC16A3, SLC16A4, SLC16A5, SLC16A6, SLC16A7,
SLC16A8, SLC16A9, SLC17A1, SLC17A2, SLC17A3, SLC17A4, SLC17A5, SLC17A6, SLC17A7, SLC17A8, SLC17A9, SLC18A1, SLC18B1, SLC19A1, SLC19A2, SLC19A3, SLC1A1, SLC1A2, SLC1A3, SLC1A4, SLC1A5, SLC1A6, SLC1A7, SLC20A1, SLC20A2,
SLC22A1, SLC22A10, SLC22A11, SLC22A12, SLC22A15, SLC22A17, SLC22A2, SLC22A23, SLC22A24, SLC22A25, SLC22A3, SLC22A31, SLC22A4, SLC22A5, SLC22A6, SLC22A7, SLC22A8, SLC23A1, SLC23A2, SLC23A3, SLC24A1, SLC24A2, SLC24A4, SLC24A5, SLC25A1,
SLC25A10, SLC25A11, SLC25A12, SLC25A13, SLC25A14, SLC25A15, SLC25A16, SLC25A17, SLC25A18, SLC25A19, SLC25A20, SLC25A21, SLC25A22, SLC25A23, SLC25A24, SLC25A25, SLC25A26, SLC25A27, SLC25A28, SLC25A29, SLC25A3, SLC25A30, SLC25A31, SLC25A32, SLC25A33,
SLC25A34, SLC25A35, SLC25A36, SLC25A37, SLC25A38, SLC25A39, SLC25A4, SLC25A40, SLC25A42, SLC25A43, SLC25A44, SLC25A45, SLC25A46, SLC25A48, SLC25A5, SLC25A51, SLC25A52, SLC25A53, SLC25A6, SLC26A1, SLC26A10P, SLC26A11, SLC26A2, SLC26A4, SLC26A5,
SLC26A6, SLC26A7, SLC26A8, SLC26A9, SLC27A1, SLC27A2, SLC27A3, SLC27A4, SLC27A5, SLC27A6, SLC28A1, SLC28A2, SLC28A3, SLC29A1, SLC29A2, SLC29A3, SLC29A4, SLC2A1, SLC2A10, SLC2A11, SLC2A12, SLC2A13, SLC2A14, SLC2A2, SLC2A3,
SLC2A4, SLC2A4RG, SLC2A5, SLC2A6, SLC2A8, SLC2A9, SLC30A1, SLC30A10, SLC30A3, SLC30A4, SLC30A5, SLC30A6, SLC30A7, SLC30A8, SLC30A9, SLC31A1, SLC31A2, SLC32A1, SLC33A1, SLC33A2, SLC34A1, SLC34A2, SLC34A3, SLC35A1, SLC35A2,
SLC35A3, SLC35A4, SLC35A5, SLC35B1, SLC35B2, SLC35B3, SLC35B4, SLC35C1, SLC35D1, SLC35D2, SLC35D3, SLC35D4, SLC35E1, SLC35E2A, SLC35E2B, SLC35E3, SLC35E4, SLC35F1, SLC35F2, SLC35F3, SLC35F4, SLC35F5, SLC35F6, SLC35G1, SLC35G2,
SLC35G4, SLC35G6, SLC35H1, SLC36A1, SLC36A3, SLC36A4, SLC37A1, SLC37A2, SLC37A3, SLC38A1, SLC38A10, SLC38A11, SLC38A12, SLC38A2, SLC38A3, SLC38A4, SLC38A5, SLC38A6, SLC38A7, SLC38A8, SLC38A9, SLC39A1, SLC39A10, SLC39A11, SLC39A13,
SLC39A14, SLC39A3, SLC39A4, SLC39A5, SLC39A6, SLC39A7, SLC39A8, SLC39A9, SLC3A2, SLC40A1, SLC41A1, SLC41A2, SLC41A3, SLC43A1, SLC43A2, SLC43A3, SLC44A1, SLC44A2, SLC44A3, SLC44A4, SLC45A1, SLC45A2, SLC45A3, SLC45A4, SLC46A1,
SLC46A2, SLC46A3, SLC47A1, SLC47A2, SLC48A1, SLC49A3, SLC49A4, SLC4A1, SLC4A10, SLC4A11, SLC4A1AP, SLC4A2, SLC4A3, SLC4A4, SLC4A5, SLC4A7, SLC4A8, SLC50A1, SLC51A, SLC51B, SLC52A1, SLC52A2, SLC52A3, SLC5A1, SLC5A10,
SLC5A2, SLC5A3, SLC5A5, SLC5A6, SLC5A7, SLC5A9, SLC60A1, SLC60A2, SLC61A1, SLC66A1, SLC66A1LP, SLC66A2, SLC66A3, SLC67A1, SLC67A1-AS, SLC67A2, SLC68A1, SLC6A1, SLC6A11, SLC6A12, SLC6A13, SLC6A14, SLC6A15, SLC6A16, SLC6A17,
SLC6A18, SLC6A19, SLC6A2, SLC6A20, SLC6A3, SLC6A4, SLC6A5, SLC6A6, SLC6A8, SLC6A9, SLC71A1, SLC71A2, SLC71A3P, SLC75A1, SLC7A1, SLC7A11, SLC7A13, SLC7A14, SLC7A2, SLC7A4, SLC7A5, SLC7A6, SLC7A6OS, SLC7A7, SLC7A8,
SLC7A9, SLC8A1, SLC8A2, SLC8A3, SLC8B1, SLC9A1, SLC9A2, SLC9A3, SLC9A4, SLC9A5, SLC9A6, SLC9A7, SLC9A8, SLC9A9, SLC9B1, SLC9B2, SLC9C2, SLC9D1, SLCO1A2, SLCO1B3, SLCO1C1, SLCO2A1, SLCO2B1, SLCO3A1, SLCO4A1,
SLCO4C1, SLCO5A1, SLCO6A1, SLF1, SLF2, SLFN11, SLFN12, SLFN12L, SLFN13, SLFN5, SLFNL1, SLIRP, SLIRP-OT1, SLIT1, SLIT2, SLIT3, SLITRK1, SLITRK3, SLITRK4, SLITRK5, SLITRK6, SLK, SLMAP, SLPI, SLTM,
SLU7, SLURP1, SLURP2, SLX4, SLX4IP, SLX9, SMAD1, SMAD2, SMAD3, SMAD4, SMAD5, SMAD6, SMAD7, SMAD9, SMAGP, SMAP1, SMAP2, SMARCA1, SMARCA2, SMARCA4, SMARCA5, SMARCAD1, SMARCAL1, SMARCB1, SMARCC1,
SMARCC2, SMARCD1, SMARCD2, SMARCD3, SMARCE1, SMC1A, SMC1B, SMC2, SMC3, SMC4, SMC5, SMC6, SMCHD1, SMCO1, SMCO2, SMCO4, SMCR8, SMDT1, SMG1, SMG5, SMG6, SMG7, SMG8, SMG9, SMIM1,
SMIM10, SMIM10L1, SMIM10L2A, SMIM10L2B, SMIM12, SMIM13, SMIM14, SMIM15, SMIM19, SMIM20, SMIM21, SMIM22, SMIM23, SMIM24, SMIM26, SMIM28, SMIM29, SMIM3, SMIM30, SMIM31, SMIM33, SMIM35, SMIM36, SMIM38, SMIM43,
SMIM5, SMIM7, SMIM8, SMIM9, SMKR1, SMLR1, SMNDC1, SMO, SMOC1, SMOC2, SMOX, SMPD1, SMPD2, SMPD3, SMPD4, SMPDL3A, SMPDL3B, SMPX, SMR3B, SMS, SMTN, SMTNL1, SMTNL2, SMU1, SMUG1,
SMURF1, SMURF2, SMYD1, SMYD2, SMYD3, SMYD4, SMYD5, SNAI1, SNAI2, SNAI3, SNAP23, SNAP25, SNAP29, SNAP47, SNAP91, SNAPC1, SNAPC2, SNAPC3, SNAPC4, SNAPC5, SNAPIN, SNCA, SNCAIP, SNCB, SNCG,
SND1, SNED1, SNF8, SNIP1, SNN, SNORC, SNPH, SNRK, SNRNP200, SNRNP25, SNRNP27, SNRNP35, SNRNP40, SNRNP48, SNRNP70, SNRPA, SNRPA1, SNRPB, SNRPB2, SNRPC, SNRPD1, SNRPD2, SNRPD3, SNRPE, SNRPF,
SNRPG, SNRPN, SNTA1, SNTB1, SNTB2, SNTG1, SNTG2, SNTN, SNU13, SNUPN, SNURF, SNW1, SNX1, SNX10, SNX11, SNX12, SNX13, SNX14, SNX15, SNX16, SNX17, SNX18, SNX19, SNX2, SNX20,
SNX21, SNX22, SNX24, SNX25, SNX27, SNX29, SNX3, SNX30, SNX31, SNX32, SNX33, SNX4, SNX5, SNX6, SNX7, SNX8, SNX9, SOAT1, SOAT2, SOBP, SOCS1, SOCS2, SOCS3, SOCS4, SOCS5,
SOCS6, SOCS7, SOD1, SOD2, SOD3, SOHLH2, SON, SORBS1, SORBS2, SORBS3, SORCS1, SORCS2, SORD, SORL1, SORT1, SOS1, SOS2, SOST, SOSTDC1, SOWAHA, SOWAHB, SOWAHC, SOWAHD, SOX10, SOX12,
SOX13, SOX14, SOX15, SOX17, SOX18, SOX2, SOX21, SOX3, SOX30, SOX4, SOX5, SOX6, SOX7, SOX8, SOX9, SP1, SP100, SP110, SP140, SP140L, SP2, SP3, SP4, SP5, SP6,
SP7, SP8, SP9, SPA17, SPAAR, SPACA1, SPACA3, SPACA5, SPACA6, SPACA7, SPACA9, SPACDR, SPAG1, SPAG11B, SPAG16, SPAG17, SPAG4, SPAG5, SPAG6, SPAG7, SPAG8, SPAG9, SPAM1, SPANXB1, SPANXN4,
SPANXN5, SPARC, SPARCL1, SPART, SPAST, SPATA1, SPATA12, SPATA13, SPATA16, SPATA17, SPATA18, SPATA2, SPATA20, SPATA21, SPATA22, SPATA24, SPATA2L, SPATA3, SPATA31F3, SPATA31G1, SPATA31J1, SPATA32, SPATA33, SPATA4, SPATA45,
SPATA46, SPATA6, SPATA6L, SPATA7, SPATA9, SPATC1, SPATC1L, SPATS1, SPATS2, SPATS2L, SPC24, SPC25, SPCS1, SPCS2, SPCS3, SPDEF, SPDL1, SPDYA, SPDYC, SPDYE16, SPDYE4, SPECC1, SPECC1L, SPEF1, SPEF2,
SPEG, SPEM1, SPEN, SPESP1, SPG11, SPG21, SPG7, SPHK1, SPHK2, SPI1, SPIB, SPIC, SPICE1, SPIDR, SPIN1, SPIN2A, SPIN2B, SPIN3, SPIN4, SPINDOC, SPINK1, SPINK13, SPINK4, SPINK5, SPINK6
